# PD092580

Organism: Homo sapiens
Source: Probes & Drugs

Targets (4):
- ADRA1A (adrenoceptor alpha 1A): biochemical pActivity 7.86
- ADRA1B (adrenoceptor alpha 1B): biochemical pActivity 6.62
- ADRA1D (adrenoceptor alpha 1D): biochemical pActivity 7.97
- DRD2 (dopamine receptor D2): biochemical pActivity 7.08
